Tacrine
Homo sapiens, Harmonizome dataset CTD Gene-Chemical Interactions

Link: http://ctdbase.org/detail.go?type=chem&acc=D013619
Set type: chemical
Association: gene-chemical associations by manual literature curation
Measurement: association by literature curation

Genes (23):
- ACHE (acetylcholinesterase (Yt blood group))
- BAX (BCL2 associated X, apoptosis regulator)
- BCHE (butyrylcholinesterase)
- BCL2 (BCL2 apoptosis regulator)
- CES1 (carboxylesterase 1)
- CES2 (carboxylesterase 2)
- CHAT (choline O-acetyltransferase)
- CHRM1 (cholinergic receptor muscarinic 1)
- CHRM2 (cholinergic receptor muscarinic 2)
- CHRNA4 (cholinergic receptor nicotinic alpha 4 subunit)
- CHRNB2 (cholinergic receptor nicotinic beta 2 subunit)
- CYP1A1 (cytochrome P450 family 1 subfamily A member 1)
- CYP1A2 (cytochrome P450 family 1 subfamily A member 2)
- CYP3A4 (cytochrome P450 family 3 subfamily A member 4)
- FOS (Fos proto-oncogene, AP-1 transcription factor subunit)
- HMOX1 (heme oxygenase 1)
- HRH1 (histamine receptor H1)
- KCNH2 (potassium voltage-gated channel subfamily H member 2)
- KCNN2 (potassium calcium-activated channel subfamily N member 2)
- PTGS2 (prostaglandin-endoperoxide synthase 2)
- SLC22A2 (solute carrier family 22 member 2)
- SLC47A1 (solute carrier family 47 member 1)
- TP53 (tumor protein p53)
